Set: Cellular Response to Light Stimulus (GO:0071482)
Species: Homo sapiens
Database: Enrichr library GO Biological Process 2026
Set type: genes annotated to a Gene Ontology biological process
Resource: http://www.geneontology.org/

Genes (60):
- PTPRK (protein tyrosine phosphatase receptor type K)
- MAPK13 (mitogen-activated protein kinase 13)
- OPN1MW (opsin 1, medium wave sensitive)
- DDB1 (damage specific DNA binding protein 1)
- RHNO1 (RAD9-HUS1-RAD1 interacting nuclear orphan 1)
- OPN1MW2 (opsin 1, medium wave sensitive 2)
- USP28 (ubiquitin specific peptidase 28)
- KDM1A (lysine demethylase 1A)
- GPR52 (G protein-coupled receptor 52)
- INO80 (INO80 complex ATPase subunit)
- N4BP1 (NEDD4 binding protein 1)
- YY1 (YY1 transcription factor)
- OPN3 (opsin 3)
- SMPD1 (sphingomyelin phosphodiesterase 1)
- CUL4B (cullin 4B)
- DHX36 (DEAH-box helicase 36)
- CUL4A (cullin 4A)
- RGR (retinal G protein coupled receptor)
- DDB2 (damage specific DNA binding protein 2)
- RRH (retinal pigment epithelium-derived rhodopsin homolog)
- NOC2L (NOC2 like nucleolar associated transcriptional repressor)
- ERCC4 (ERCC excision repair 4, endonuclease catalytic subunit)
- PRKCD (protein kinase C delta)
- FBXW7 (F-box and WD repeat domain containing 7)
- GRK1 (G protein-coupled receptor kinase 1)
- METTL3 (methyltransferase 3, N6-adenosine-methyltransferase complex catalytic subunit)
- RBX1 (ring-box 1)
- RUVBL2 (RuvB like AAA ATPase 2)
- TP53 (tumor protein p53)
- ATR (ATR checkpoint kinase)
- TAF1 (TATA-box binding protein associated factor 1)
- MYC (MYC proto-oncogene, bHLH transcription factor)
- TRPM1 (transient receptor potential cation channel subfamily M member 1)
- BAK1 (BCL2 antagonist/killer 1)
- OPN1MW3 (opsin 1, medium wave sensitive 3)
- RHBDD1 (rhomboid domain containing 1)
- PARP1 (poly(ADP-ribose) polymerase 1)
- OPN4 (opsin 4)
- RHO (rhodopsin)
- TMEM161A (transmembrane protein 161A)
- RPL26 (ribosomal protein L26)
- GPR88 (G protein-coupled receptor 88)
- POLK (DNA polymerase kappa)
- SAG (S-antigen visual arrestin)
- TRIAP1 (TP53 regulated inhibitor of apoptosis 1)
- AQP1 (aquaporin 1 (Colton blood group))
- CASP9 (caspase 9)
- ATF4 (activating transcription factor 4)
- EIF2AK4 (eukaryotic translation initiation factor 2 alpha kinase 4)
- ZBTB1 (zinc finger and BTB domain containing 1)
- SDE2 (spliceosome associated SDE2)
- AURKB (aurora kinase B)
- OPN5 (opsin 5)
- NPM1 (nucleophosmin 1)
- COPS9 (COP9 signalosome subunit 9)
- OPN1LW (opsin 1, long wave sensitive)
- OPN1SW (opsin 1, short wave sensitive)
- EIF2S1 (eukaryotic translation initiation factor 2 subunit alpha)
- NSMCE3 (NSE3 component of SMC5/6 complex)
- NEDD4 (NEDD4 E3 ubiquitin protein ligase)
